Cell type: CD4 T cell memory, blood pelvis
Species: Homo sapiens
Database: Human Reference Atlas ASCT+B tables
Located in: Blood
Organ: blood pelvis

Gene markers (22):
- STAT1 (signal transducer and activator of transcription 1)
- PSAT1 (phosphoserine aminotransferase 1)
- TRAC (T cell receptor alpha constant)
- LGALS3 (galectin 3)
- TNF (tumor necrosis factor)
- ANXA2 (annexin A2)
- CD3D (CD3 delta subunit of T-cell receptor complex)
- ITGA1 (integrin subunit alpha 1)
- CRIP1 (cysteine rich protein 1)
- PRF1 (perforin 1)
- SOCS1 (suppressor of cytokine signaling 1)
- IL2 (interleukin 2)
- PDZD8 (PDZ domain containing 8)
- WARS1 (tryptophanyl-tRNA synthetase 1)
- NME1 (NME/NM23 nucleoside diphosphate kinase 1)
- PYCR1 (pyrroline-5-carboxylate reductase 1)
- CXCR6 (C-X-C motif chemokine receptor 6)
- GZMB (granzyme B)
- ODC1 (ornithine decarboxylase 1)
- IL4R (interleukin 4 receptor)
- MAL (mal, T cell differentiation protein (MAL blood group))
- IFI6 (interferon alpha inducible protein 6)

Protein markers (7):
CCR7-, CD4-, CD4+, CD45RA-, CD8-, CD3+, CCR7+
